Protein kinase D family (PRKD)
Homo sapiens, HGNC gene groups

Protein kinase D is encoded by a family of three closely related genes (PRKD1-3). PRKDs are members of the calcium/calmodulin-dependent kinase (CAMK) clade of serine/threonine kinases. References: PMID:21357900.

Identifier: HGNC group 3448
Parent terms: subgroup of CAMK kinase families

Members (3):
- PRKD1 (protein kinase D1)
- PRKD2 (protein kinase D2)
- PRKD3 (protein kinase D3)
